ZNF556 (Homo sapiens): relations recorded in curated interaction databases

ZNF556 interacts with ANKS3 (IntAct/BioGRID) [PMID 28514442, 33961781]; ASAH1 (IntAct/BioGRID) [PMID 28514442]; ELAVL1 (BioGRID) [PMID 19322201]; LRP4 (IntAct/BioGRID) [PMID 28514442, 33961781]; MEOX2 (BioGRID) [PMID 32296183]; MRPS24 (IntAct/BioGRID) [PMID 28514442, 33961781]; MRPS5 (BioGRID) [PMID 33961781]; MTHFR (IntAct/BioGRID) [PMID 28514442]; NEDD8-MDP1 (BioGRID) [PMID 33961781]; NEK7 (IntAct/BioGRID) [PMID 28514442]; TRIM39 (IntAct/BioGRID) [PMID 28514442, 33961781]; TRMT12 (IntAct/BioGRID) [PMID 28514442, 33961781]; UBE2O (IntAct/BioGRID) [PMID 28514442, 33961781]; ZBTB3 (IntAct/BioGRID) [PMID 20211142]; ZRANB1 (BioGRID) [PMID 35944360].